Monocyte, Spleen
Mus musculus, CellMarker 2.0

Cell Ontology: CL:0000576
Papers: A novel Ly6C/Ly6G-based strategy to analyze the mouse splenic myeloid compartment. Cytometry. Part A : the journal of the International Society for Analytical 2012 (PMID 22213571) | Massively parallel single-cell RNA-seq for marker-free decomposition of tissues into cell types. Science (New York, N.Y.) 2014 (PMID 24531970) | Transcriptional Heterogeneity and Lineage Commitment in Myeloid Progenitors. Cell 2015 (PMID 26627738) | Anti-TIGIT differentially affects sepsis survival in immunologically experienced versus previously naive hosts. JCI insight 2021 (PMID 33682797) | Immunological and Pathological Landscape of Dengue Serotypes 1-4 Infections in Immune-Competent Mice. Frontiers in immunology 2021 (PMID 34168651)
Tissue: Spleen
Condition: normal

Marker genes (165):
- 44622: single-cell sequencing (PMID 24531970)
- Ly6g: experiment (PMID 22213571, 26627738)
- Ndufb5: single-cell sequencing (PMID 24531970)
- Vim: single-cell sequencing (PMID 24531970)
- Acap2: single-cell sequencing (PMID 24531970)
- Tmed3: single-cell sequencing (PMID 24531970)
- Nudt16l1: single-cell sequencing (PMID 24531970)
- Mbtps1: single-cell sequencing (PMID 24531970)
- Pnpla7: single-cell sequencing (PMID 24531970)
- Ldb1 (LIM domain binding 1): single-cell sequencing (PMID 24531970)
- Calm2: single-cell sequencing (PMID 24531970)
- Adcy7: single-cell sequencing (PMID 24531970)
- Slc50a1: single-cell sequencing (PMID 24531970)
- Herpud1: single-cell sequencing (PMID 24531970)
- Myh9: single-cell sequencing (PMID 24531970)
- Hip1r: single-cell sequencing (PMID 24531970)
- Slpi: single-cell sequencing (PMID 24531970)
- B9d2: single-cell sequencing (PMID 24531970)
- Add3: single-cell sequencing (PMID 24531970)
- Emp3: single-cell sequencing (PMID 24531970)
- Pra1_Rabac1: single-cell sequencing (PMID 24531970)
- Trim8: single-cell sequencing (PMID 24531970)
- Csf1r: reported as CD115; company (PMID ); single-cell sequencing (PMID 24531970)
- Etfb: single-cell sequencing (PMID 24531970)
- Lgals3: single-cell sequencing (PMID 24531970)
- Ddx42: single-cell sequencing (PMID 24531970)
- Saraf: reported as Tmem66; single-cell sequencing (PMID 24531970)
- Chka: single-cell sequencing (PMID 24531970)
- Hmgcl (3-hydroxy-3-methylglutaryl-Coenzyme A lyase): single-cell sequencing (PMID 24531970)
- Tmem59: single-cell sequencing (PMID 24531970)
- Lime1: single-cell sequencing (PMID 24531970)
- Sra1: single-cell sequencing (PMID 24531970)
- Cfp: single-cell sequencing (PMID 24531970)
- Fam168b: single-cell sequencing (PMID 24531970)
- Smc4: single-cell sequencing (PMID 24531970)
- Gatd1: reported as Pddc1; single-cell sequencing (PMID 24531970)
- 2310061I04Rik (RIKEN cDNA 2310061I04 gene): single-cell sequencing (PMID 24531970)
- Cd3e (CD3 antigen, epsilon polypeptide): reported as CD3; experiment (PMID 26627738)
- Cux1: single-cell sequencing (PMID 24531970)
- Klf3: single-cell sequencing (PMID 24531970)
- Clic1: single-cell sequencing (PMID 24531970)
- Cst3: single-cell sequencing (PMID 24531970)
- Arpp19 (cAMP-regulated phosphoprotein 19): single-cell sequencing (PMID 24531970)
- Cd19: experiment (PMID 26627738)
- Ap1m1: single-cell sequencing (PMID 24531970)
- Nrm: single-cell sequencing (PMID 24531970)
- Grap: single-cell sequencing (PMID 24531970)
- Mrpl18: single-cell sequencing (PMID 24531970)
- Rpl32l: reported as Gm6251; single-cell sequencing (PMID 24531970)
- Spi1: reported as Sfpi1; single-cell sequencing (PMID 24531970)
- Stk38: single-cell sequencing (PMID 24531970)
- Cdc42se2: single-cell sequencing (PMID 24531970)
- Rasal3: single-cell sequencing (PMID 24531970)
- Ly6c1: company (PMID ); experiment (PMID 22213571)
- Clta: single-cell sequencing (PMID 24531970)
- Gpi1: single-cell sequencing (PMID 24531970)
- Commd7: single-cell sequencing (PMID 24531970)
- Ifnar2: single-cell sequencing (PMID 24531970)
- Mpc2: reported as Brp44; single-cell sequencing (PMID 24531970)
- Prkacb: single-cell sequencing (PMID 24531970)
- Map4k1 (mitogen-activated protein kinase kinase kinase kinase 1): single-cell sequencing (PMID 24531970)
- Mrpl40 (mitochondrial ribosomal protein L40): single-cell sequencing (PMID 24531970)
- Ptpn6: single-cell sequencing (PMID 24531970)
- Grk2: reported as Adrbk1; single-cell sequencing (PMID 24531970)
- Dhx57: single-cell sequencing (PMID 24531970)
- Itgb7: single-cell sequencing (PMID 24531970)
- Dcxr: single-cell sequencing (PMID 24531970)
- Mir692-1: single-cell sequencing (PMID 24531970)
- Rasgrp2: single-cell sequencing (PMID 24531970)
- Arhgef18: single-cell sequencing (PMID 24531970)
- Cdk5rap3: single-cell sequencing (PMID 24531970)
- Hagh: single-cell sequencing (PMID 24531970)
- Reep4: single-cell sequencing (PMID 24531970)
- Naa10: single-cell sequencing (PMID 24531970)
- Hspa1b (heat shock protein family A (Hsp70) member 1B): single-cell sequencing (PMID 24531970)
- Brd4: single-cell sequencing (PMID 24531970)
- Def6: single-cell sequencing (PMID 24531970)
- Snord35a: single-cell sequencing (PMID 24531970)
- Prkd2: single-cell sequencing (PMID 24531970)
- Tprg1l: single-cell sequencing (PMID 24531970)
- Lrwd1 (leucine-rich repeats and WD repeat domain containing 1): single-cell sequencing (PMID 24531970)
- Ccr2: company (PMID )
- Madd: single-cell sequencing (PMID 24531970)
- AI467606: single-cell sequencing (PMID 24531970)
- Igsf8: single-cell sequencing (PMID 24531970)
- Alkbh7 (alkB homolog 7): single-cell sequencing (PMID 24531970)
- Crip1: single-cell sequencing (PMID 24531970)
- Vps16: single-cell sequencing (PMID 24531970)
- Csnk1g2: single-cell sequencing (PMID 24531970)
- Klf2: single-cell sequencing (PMID 24531970)
- Tpi1: single-cell sequencing (PMID 24531970)
- Nbeal2: single-cell sequencing (PMID 24531970)
- Arhgap1 (Rho GTPase activating protein 1): single-cell sequencing (PMID 24531970)
- Srsf9: single-cell sequencing (PMID 24531970)
- Wbp2: single-cell sequencing (PMID 24531970)
- Kcnn4: single-cell sequencing (PMID 24531970)
- Selenop: reported as Sepp1; single-cell sequencing (PMID 24531970)
- Sgk1: single-cell sequencing (PMID 24531970)
- App (amyloid beta precursor protein): single-cell sequencing (PMID 24531970)
- Sumf1: single-cell sequencing (PMID 24531970)
- Phax: single-cell sequencing (PMID 24531970)
- Bri3: single-cell sequencing (PMID 24531970)
- Tpm1: single-cell sequencing (PMID 24531970)
- Add1: single-cell sequencing (PMID 24531970)
- Tspan32: single-cell sequencing (PMID 24531970)
- Map3k3: single-cell sequencing (PMID 24531970)
- Foxo1: single-cell sequencing (PMID 24531970)
- Cyp27a1: single-cell sequencing (PMID 24531970)
- Tbc1d10c: single-cell sequencing (PMID 24531970)
- Psmd4: single-cell sequencing (PMID 24531970)
- Gtf3a: single-cell sequencing (PMID 24531970)
- Tmem14c: single-cell sequencing (PMID 24531970)
- Tcra: single-cell sequencing (PMID 24531970)
- Rheb: single-cell sequencing (PMID 24531970)
- Ccnd1: single-cell sequencing (PMID 24531970)
- Pithd1: reported as 1110049F12Rik; single-cell sequencing (PMID 24531970)
- SSC: experiment (PMID 22213571)
- Cd180: single-cell sequencing (PMID 24531970)
- Adipor1: single-cell sequencing (PMID 24531970)
- Snx3: single-cell sequencing (PMID 24531970)
- Vps26c: reported as Dscr3; single-cell sequencing (PMID 24531970)
- Aurkaip1: single-cell sequencing (PMID 24531970)
- dj-1_Park7: single-cell sequencing (PMID 24531970)
- Fkbp15: single-cell sequencing (PMID 24531970)
- Dcaf15: single-cell sequencing (PMID 24531970)
- Tcp11l2: single-cell sequencing (PMID 24531970)
- Tsnax: single-cell sequencing (PMID 24531970)
- Il17ra: single-cell sequencing (PMID 24531970)
- Npc1: single-cell sequencing (PMID 24531970)
- Abr: single-cell sequencing (PMID 24531970)
- Csk: single-cell sequencing (PMID 24531970)
- Wdfy4: single-cell sequencing (PMID 24531970)
- Nub1: single-cell sequencing (PMID 24531970)
- Hnrnpl: single-cell sequencing (PMID 24531970)
- Ppp1ca (protein phosphatase 1 catalytic subunit alpha): single-cell sequencing (PMID 24531970)
- Arhgdib: single-cell sequencing (PMID 24531970)
- Hdac5: single-cell sequencing (PMID 24531970)
- Ctnnb1: single-cell sequencing (PMID 24531970)
- Cyb5a: reported as Cyb5; single-cell sequencing (PMID 24531970)
- Chst12 (carbohydrate sulfotransferase 12): single-cell sequencing (PMID 24531970)
- Snora7a (small nucleolar RNA, H/ACA box 7A): single-cell sequencing (PMID 24531970)
- Nipbl: single-cell sequencing (PMID 24531970)
- S1pr4 (sphingosine-1-phosphate receptor 4): single-cell sequencing (PMID 24531970)
- Ppp1r18: reported as 2310014H01Rik; single-cell sequencing (PMID 24531970)
- Itgam: company (PMID ); experiment (PMID 26627738, 33682797, 34168651)
- Abcd1: single-cell sequencing (PMID 24531970)
- Slc25a4: single-cell sequencing (PMID 24531970)
- Klf13 (Kruppel-like transcription factor 13): single-cell sequencing (PMID 24531970)
- Tmem208: single-cell sequencing (PMID 24531970)
- Hadhb: single-cell sequencing (PMID 24531970)
- Pnn: single-cell sequencing (PMID 24531970)
- Cd7 (CD7 antigen): single-cell sequencing (PMID 24531970)
- Klrb1c (killer cell lectin-like receptor subfamily B member 1C): reported as NK1.1; experiment (PMID 26627738)
- Dctpp1 (dCTP pyrophosphatase 1): single-cell sequencing (PMID 24531970)
- Hsd17b8: single-cell sequencing (PMID 24531970)
- Tbc1d17: single-cell sequencing (PMID 24531970)
- Ddb1: single-cell sequencing (PMID 24531970)
- Bin1: single-cell sequencing (PMID 24531970)
- Gimap6: single-cell sequencing (PMID 24531970)
- Rbm38: single-cell sequencing (PMID 24531970)
- Fxyd5: single-cell sequencing (PMID 24531970)
- Sep9: single-cell sequencing (PMID 24531970)
- Cox8a: single-cell sequencing (PMID 24531970)
- Cxcr3: single-cell sequencing (PMID 24531970)
- Tmem160 (transmembrane protein 160): single-cell sequencing (PMID 24531970)
